# GOCC_SARCOPLASMIC_RETICULUM_LUMEN

Organism: Mus musculus
Source: MSigDB 2026.2.Mm, GO cellular component

sarcoplasmic reticulum lumen

Members (8):
- Calr (calreticulin)
- Casq2 (calsequestrin 2)
- Hsp90b1 (heat shock protein 90, beta (Grp94), member 1)
- Manf (mesencephalic astrocyte-derived neurotrophic factor)
- Casq1 (calsequestrin 1)
- Calr4 (calreticulin 4)
- Calu (calumenin)
- Srl (sarcalumenin)

Exact source: GO:0033018
